Organism: Rattus norvegicus
Source: Alliance of Genome Resources disease annotations
Evidence codes: IEA electronic annotation

Associated genes (1):
- Rhoh (ras homolog family member H): implicated via orthology, IEA based on RHOH (Hsa)

Disease: immunodeficiency 129
A T cell deficiency that is characterized by recurrent bacterial, viral, and fungal infections beginning in the first or second decades of life and that has material basis in homozygous mutation in the RHOH gene on chromosome 4p14.
Identifier: DOID:0061094
Synonyms: epidermodysplasia verruciformis 4; epidermodysplasia verruciformis, susceptibility to, 4; EV4; IMD129
Parent terms: is a T cell deficiency; is a epidermodysplasia verruciformis
